Gene list: 16715129-SuppTable3
Species: Homo sapiens
Database: Harmonizome dataset GeneSigDB Published Gene Signatures
Study: PMID:16715129
Link: http://genesigdb.org/genesigdb/signaturedetail.jsp?signatureId=16715129-SuppTable3
Set type: PubMedID
Association: gene-PubMedID associations by PubMedID of publication reporting gene signature
Measurement: association by data aggregation

Genes (300):
RAB6B, TAT, PHPT1, POMT1, INTS12, MAP1LC3A, ECE2, RELA, SDR39U1, MAP6D1, DPM1, GLRX3, GMPS, ALG3, VLDLR, EMC9, MIEF1, PRDX6, NSMF, TARS1, TCN2, CES5A, CMTR2, PPP6R2, GSKIP,
ADHFE1, HHLA2, LZTS2, NIT1, IGSF9, THYN1, SORL1, FAF2, FGF9, EOMES, NOP58, CHRNB2, KIR3DL2, ADAMTS2, PLCH2, SDSL, ENTPD2, CDK7, ZNF512B, TOPBP1, DDT, CYC1, PRELID3A, ZIM2, PSCA,
DRAP1, RASD2, DNAJC5, C2CD3, HMGA1, MAN2A2, NSD2, CYCS, ATAD3A, TGIF1, ACP3, TUBB6, XPR1, ICA1, CSNK1E, RAB30, LGALS1, SH3YL1, STAG1, MYH7, MRPS18A, FGF2, RAB2B, C14orf93, B3GNT5,
FAM220A, RGS1, SMC6, PENK, MGAM, SLC1A1, CDYL, AK3, MCCC1, GLS, FAM53B, REPIN1, DNAJC13, FKBP14, CHST3, ABHD4, ZNF354B, PTGER3, KCNN3, ZBTB25, PRTFDC1, ASH2L, DVL3, FAM131A, APEX2,
MYH14, MAMDC4, COQ4, PPFIA1, MORN1, ZFYVE9, CLK4, HOXA4, CEP63, MYCBP2, ATP1B3, SPIRE1, BRF2, HTR2A, RNASEH1, BIRC2, ICMT, OTUD3, ANGEL2, RFC4, DCUN1D5, CACNB2, FADD, PTDSS1, PSMG2,
TNFRSF1A, RRS1, KDM5A, ANO2, AUTS2, INS, SLC17A7, GNPAT, MMEL1, SMAD6, TACR1, CAV2, FBXL9P, BARHL1, SIRPB1, TXLNGY, TFRC, IL25, MS4A15, FOXO1, CEP76, BRIX1, RPP25, ARHGDIB, STRN4,
ZW10, NAPRT, PPM1L, PFKM, RPAP3, MUS81, GSTT1, ZGPAT, SCAF11, COCH, PFKFB1, SF3B2, ZC3H4, C8orf76, NPL, PARP4, FMO5, PTGDS, ZNF134, SPNS1, CLPTM1L, NSD1, TBK1, FSAF1, GTPBP8,
GRIN1, SLC6A12, TYMS, RCSD1, UPP1, GPATCH2L, ABHD11, AKTIP, C11orf68, KATNAL1, XPNPEP3, SH3RF1, PUF60, RCL1, NLRP7, ESR1, RUVBL1, HHEX, UBL3, B3GALNT1, LXN, MYL12A, XRCC2, PLXNB2, PDCD10,
ALAS2, OSBPL3, NEIL2, ABCC11, PAX6, PLGRKT, TRIO, THEM6, APEX1, KCNMB1, HRC, SENP1, RAB11B, ZNF219, TMEM255B, NFATC4, GPR171, TUBGCP6, RARS1, ECT2, VRK2, IGF2BP3, LYRM2, ALS2, POPDC2,
PTPN1, NCAPH2, NUP98, CTSG, CD80, CEP70, MBNL1, ACP1, KCTD14, CPT1B, MFHAS1, MTFR1, TM4SF18, HPCAL4, PIK3CB, DUSP16, CDV3, WWOX, DCPS, CD247, RMDN2, MIR9-1HG, CLEC4A, SPAG1, MMP14,
HOXC6, IFT122, EFS, EIF3A, HES2, SLC4A7, GNG8, BMPR2, KDM1B, SEMA5A, UFC1, ZNF138, DDX31, TRIP13, KDELR3, PTPN2, PIP4P1, HOXA5, OPLAH, SLC6A11, TOX4, NDUFB5, TES, C19orf73, CCT5,
FOXJ2, FAM193B, WDR12, BAMBI, CD274, CARD6, COPS5, ADPRH, ZNF341, MMP27, LSM1, GALNT17, GREM1, MRPS22, PCSK6, FBXW11, ASB8, PDLIM7, OPRL1, ZNF623, SUMO1, CYP20A1, POLR3B, KLHL7, COL8A2
